# msl-3 (male-specific lethal 3)

Organism: Drosophila melanogaster
Source: GTRD 18.06
Method: at least one ChIP-seq meta-cluster of the factor in the promoter, -1000 to +100 bp from the transcription start site

Bound genes (545):
Sfp26Ad, Prx6c, Alh, a, mlt, mam, htk, dve, fs(1)h, Sin3A, CG5953, g, CG15771, Ctr1A, Pgk, bru2, His1:CG33804, Gsc, CG15211, asRNA:CR44429, CG3829, bbx, sc, CG14223, Ptx1,
GstS1, Aprt, CG12730, CG10433, CG16717, msi, mir-4968, dsx, jim, Dhit, spri, Eip74EF, Sod3, CG2059, tRNA:Pro-CGG-1-1, SMSr, rdgA, lncRNA:CR45552, E23, CG7985, FBgn0004364, pod1, Pax, Dsor1, rictor,
CG12112, Zasp52, sbb, nocte, CG12828, Ogg1, CG2258, lncRNA:CR32660, mip40, enc, chic, Gapdh2, Gdap2, CG3224, lbm, spz, dnc, Abcd3, brk, Gadd45, lncRNA:CR44868, dlg1, pan, Rheb, inv,
CG13369, Mob2, sqz, tal-1A, Rgk1, fz, CG43341, mamo, wrd, S6KL, Hr4, Dgk, tws, CG2256, Bx, Pka-R2, l(1)G0469, CG6225, CG14053, lncRNA:CR45530, Pdk1, Moca-cyp, asRNA:CR44512, CG2931, Tmhs,
lncRNA:CR45609, tRNA:Ser-CGA-1-3, tai, al, brat, bcn92, Elp6, CG3638, Ten-a, lbe, wapl, sgg, CG17600, Dp1, IP3K1, Mettl3, D2hgdh, Myc, CG42671, Jupiter, dod, CG12659, ctrip, ssp7, lncRNA:CR43837,
Rack1, btd, Alp12, E2f1, Hr3, RhoGAP16F, Stt3A, AP-1gamma, tRNA:Ile-AAT-2-1Psi, alpha-Est10, fus, mthl5, lncRNA:CR30055, CG9921, asRNA:CR43243, jbug, Nost, HmgD, Swt1, Sik2, unc-4, Glyp, 28SrRNA-Psi:CR45862, Mnt, bves,
Paics, Lsd-2, Rab30, kat80, lz, CG12290, SLC5A11, rhea, CG44325, CG32369, nej, CG45218, AMPKalpha, RpL7A, caps, RpL18A, pk, blot, FBgn0050497, gce, scyl, mura, Dad, CG46315, asRNA:CR44054,
dar1, CG31808, CR11386, CG12608, Smr, sdt, aralar1, Trf4-1, FBgn0261353, CHES-1-like, l(1)G0320, Rtel1, lncRNA:CR44713, lncRNA:CR42549, lncRNA:CR45650, yuri, Cad96Ca, Dic1, Acsl, FBgn0001981, RapGAP1, Galphaf, shop, mys, Blimp-1,
sesB, CG3842, CG17834, Pfrx, CG46319, CG1806, CG12708, CG14227, Moe, pdm3, soti, Ubi-p5E, Treh, trbl, Nadk1a, Vha100-2, ph-d, Thor, skd, FBgn0016080, rtv, Gpdh1, rut, elav, Amun,
lncRNA:CR45311, kay, Reg-5, hpRNA:CR46342, Mybbp1A, Chrac-16, CG1998, Ntan1, ovo, CG14131, olf413, CG43658, Chsy, tRNA:Arg-TCG-2-2, FBgn0261381, snoRNA:CG43051-a, CG15247, Mrp4, CG13654, Mct1, imd, Pino, GstT3, CG15221, CG4733,
tsh, fru, Ace, Atpalpha, disco, CG13917, gem, lncRNA:CR46090, Gfat2, FBgn0266526, CG1146, mab-21, tara, RpL36, Ubqn, Kank, tal-AA, FBgn0003328, Mvd, apt, mirr, Naprt, Tango5, CG3097, CG15027,
CG8249, MFS10, Ac76E, Ilp8, lncRNA:CR44999, MYPT-75D, Msp300, Eip75B, mir-13b-2, CG14795, Cypl, orion, MFS14, lncRNA:CR43314, Tao, lncRNA:CR32111, lncRNA:CR45681, Hsc70-3, tutl, Argk1, CG46321, CG1801, nod, CG43051, Hers,
CG10660, CG1907, CG12128, lncRNA:CR33987, ush, RhoGEF64C, bol, Mitf, Lim1, oc, CG4949, ric8a, cpo, sd, HDAC6, tio, PCB, rdx, CG42637, Pde8, CheB38c, CG9902, lncRNA:CR44499, CG32767, GstE12,
wisp, tkv, lola, IntS6, tou, Parg, RhoGAPp190, lncRNA:CR32027, lncRNA:CR46258, Pu, Prp16, CG11151, CG13204, lin-52, foxo, CG13631, Octalpha2R, lncRNA:CR45805, wit, cact, CG6656, mir-9370, CG11655, DopEcR, ttk,
Nnf1a, mir-4978, Rtca, CG34434, lncRNA:CR44016, by, Mnr, Alr, CG31522, lic, mof, Tlk, CG9114, CrebA, nub, cnc, CG17754, 4E-T, wcy, Vha16-1, Gyc76C, tal-3A, Top1, insb, emp,
noc, tRNA:Ser-AGA-3-2, moody, Ptpmeg2, Gbeta13F, Bcat, fz2, comm, Lpin, CG2865, Ten-m, CG3568, ogre, CG42258, Gs2, tmod, Alg14, FucT6, tacc, chrb, Act5C, CG13085, CG31145, mbl, CG17321,
mgl, CG9784, CR33222, CG6398, MESR4, lncRNA:iab8, lncRNA:CR32582, Vsx2, mir-9374, SNF4Agamma, CG1354, asRNA:CR45000, CG42709, lncRNA:CR44904, ftz-f1, Cnx14D, CG2889, grp, ph-p, Chc, CG13907, E5, su(sable), Mal-A5, Rac2,
CG1677, Smyd3, kis, lncRNA:CR44733, Indy, ps, lncRNA:CR44816, lncRNA:CR45668, CG7024, scu, RnpS1, Hsp70Ba, FBgn0264751, sm, Dll, lncRNA:CR45659, lawc, Hex-A, Pvf1, BNIP3, Inx2, Hnf4, mars, Glut4EF, asRNA:CR45121,
corto, Shrm, MsrA, NFAT, CG6424, Dsp1, sob, ptc, pum, Gmap, CG8419, CG15199, ct, Syp, CG11700, Trl, shep, RhoGAP5A, Tret1-1, CG13124, CG9932, Tmem214, Vha68-2, Prps, UbcE2H,
CG7990, CG4199, CG11658, BckdhB, CG33947, fng, lncRNA:CR45962, fray, en, hng3, CG1662, Cad86C, CG46306, CG32813, Tob, asRNA:CR45132, cic, asRNA:CR45134, Bap111, melt, RpS28b, Tip60, FER, fry, NTPase,
lbl, l(3)neo38, Nt5b, Fmr1, omd, stv, tRNA:Arg-TCG-1-1, smid, mir-9377, mir-4958, CG6179, CG14787, Bacc, bun, CG13004, elB, CG32512, mei-P26, Ugt302C1, CG33120, CG15767, Ahcy, Trf2, Ak3, CG2540,
jub, Tet, e(r), CG13506, bi, 14-3-3zeta, numb, sima, tna, Hr38, tal-2A, Rgl, asRNA:CR43257, CG15046, asRNA:CR43629, gro, tun, FBgn0036125, shot, CG8939
